Organism: Danio rerio
Source: Gene Ontology annotations
Aspect: biological process
Evidence codes: IGI genetic interaction; IMP mutant phenotype

Genes annotated directly (4):
- hgfa (hepatocyte growth factor a): acts upstream of or within, IGI with ZFIN:ZDB-MRPHLNO-100420-3, ZFIN:ZDB-MRPHLNO-100420-4 PMID:19732764
- atoh1c (atonal bHLH transcription factor 1c): acts upstream of or within, IMP PMID:29548943
- cfdp1 (chromatin remodeling protein CFDP1): acts upstream of or within, IMP PMID:33987914
- atxn7 (ataxin 7): acts upstream of or within, IMP PMID:23226359

GO term: cerebellar granule cell differentiation
The process in which neuroblasts acquire specialized structural and/or functional features that characterize the mature cerebellar granule cell. Differentiation includes the processes involved in commitment of a neuroblast to a granule cell fate. A granule cell is a glutamatergic interneuron found in the cerebellar cortex.
Identifier: GO:0021707
Parent terms: is a cell differentiation in hindbrain; is a central nervous system neuron differentiation; is a glutamatergic neuron differentiation; part of cerebellar granular layer formation
